Gene set: Role Of Nef In HIV-1 Replication And Disease Pathogenesis R-HSA-164952
Species: Homo sapiens
Database: Enrichr library Reactome 2022
Set type: genes taking part in a curated pathway
Resource: https://reactome.org/download-data

Genes (27):
AP1B1 AP1G1 AP1M1 AP1M2 AP1S1 AP1S2 AP1S3 AP2A1 AP2A2 AP2B1 AP2M1 AP2S1 ATP6V1H B2M CD247 CD28 CD4 CD8B DOCK2 ELMO1 FYN HCK HLA-A LCK PACS1
PKN2 RNASE1
